Female Pseudo-Turner Syndrome
Homo sapiens, DisGeNET, curated associations

UMLS: C1527404
Class: Congenital Abnormality

Associated genes (11):
- PTPN11 (protein tyrosine phosphatase non-receptor type 11): score 0.50; CTD; 4 papers
- BRAF (B-Raf proto-oncogene, serine/threonine kinase): score 0.30; CTD; 1 papers
- EPHA2 (EPH receptor A2): score 0.30; CTD; 1 papers
- HRAS (HRas proto-oncogene, GTPase): score 0.30; CTD; 1 papers
- KRAS (KRas proto-oncogene, GTPase): score 0.30; CTD; 4 papers
- NRAS (NRAS proto-oncogene, GTPase): score 0.30; CTD; 1 papers
- MAP2K1 (mitogen-activated protein kinase kinase 1): score 0.30; CTD; 1 papers
- MAP2K2 (mitogen-activated protein kinase kinase 2): score 0.30; CTD; 1 papers
- RAF1 (Raf-1 proto-oncogene, serine/threonine kinase): score 0.30; CTD; 2 papers
- SOS1 (SOS Ras/Rac guanine nucleotide exchange factor 1): score 0.30; CTD; 2 papers
- SHOC2 (SHOC2 leucine rich repeat scaffold protein): score 0.30; CTD; 1 papers
